ILK (integrin linked kinase)
Homo sapiens, KEA3, HIPPIE library

Content: binding partners from HIPPIE

Interacting proteins (448):
ABCE1, ABCF2, ACACA, ACP6, ACSL3, ADNP, AIFM1, AIP, AKAP8, AKAP8L, AKT1, AKT3, ALK, ALYREF, ANKRD17, ARAF, ARF4, ARL1, ARMC6, ARRB1, ARRB2, ATAD3A, ATP1A1, ATP1A3, ATP2A2,
ATP5F1A, ATP5F1B, ATP5F1C, ATP5ME, ATP5MK, ATXN10, ATXN2L, AUP1, AURKB, BAG2, BAG5, BTAF1, C1QBP, C1S, CAD, CALU, CAPRIN1, CARM1, CASP8, CASP9, CAV1, CCDC47, CCDC59, CCT2, CCT3,
CCT4, CCT5, CCT6A, CCT7, CCT8, CDC25C, CDC37, CDH1, CDIPT, CDKAL1, CDV3, CEP350, CEPT1, CERS1, CKB, CLN6, CMC2, CNIH4, CNNM3, COPB1, COPB2, COPG1, COPS5, COQ8B, COX7B,
COXFA4, CTNNA1, CTNNB1, CTSD, CUL1, CUL3, CUL5, CYLD, DCAF7, DCD, DDB1, DDX17, DDX21, DDX3X, DDX5, DHCR7, DHX15, DHX36, DNAJA1, DNAJA2, DNAJB11, DNAJC10, DNAJC7, DOCK2, DPM1,
DTWD2, DYNC1H1, EARS2, EEF1G, EEF2, EEF2K, EFTUD2, EGLN3, EIF3I, ELOC, EMD, EML4, ENY2, ERH, ESPL1, ESYT2, EWSR1, FAF1, FANCA, FANCI, FAR1, FARSA, FAS, FASTKD5, FAT1,
FAU, FBXO6, FDFT1, FERMT2, FKBP5, FKBP8, FN1, GCN1, GEMIN4, GGT7, GLUD1, GSK3B, H1-10, HACD3, HACL2, HAUS5, HAX1, HEATR1, HIF1AN, HLA-A, HNRNPF, HNRNPL, HNRNPM, HNRNPU, HSD17B12,
HSP90AA1, HSP90AB1, HSPA2, HSPA4, HSPA4L, HSPA5, HSPA6, HSPA8, HSPA9, HSPB1, HSPBP1, HSPD1, HSPE1, HSPH1, ICAM5, IGF2BP1, ILF3, ILK, ILKAP, IPO7, IRAK1, IRS4, ITGA5, ITGAV, ITGB1,
ITGB2, ITGB3, ITGB4, KCTD5, KHK, KIF2A, KPNB1, KRT73, KRT90P, LAS1L, LASP1, LGALS3BP, LIMS1, LIMS2, LMNA, LMNB1, LONP1, LRATD2, LSM11, MAGED1, MARS1, MCCC1, MCCC2, MCM7, MIF,
MIPEP, MLF2, MLLT11, MMS19, MON2, MOV10, MRPL44, MTHFD1L, MTM1, MTOR, MTR, MYO1D, NAP1L1, NAPA, NCK2, NHERF1, NOC2L, NOL9, NOP56, NOP58, NOTCH1, NOTCH2, NPM1, NTPCR, NUBP2,
NUCLEOLIN, NUFIP2, NUP188, NUP205, NUP93, NXF1, OSTC, OTUD4, OXA1L, P4HB, PARVA, PARVB, PARVG, PCAT1, PCBP2, PCDHGC5, PCID2, PDCD4, PDIA6, PDK1, PDLIM5, PDPK1, PFDN2, PFDN5, PGAM5,
PHGDH, PI4KA, PICALM, PIK3CA, PKP2, PNKD, PNPLA6, POLR2A, POLR2B, PON2, POSTN, PPARD, PPAT, PPP1CA, PPP1R12A, PPP2R1A, PPP6C, PRDX1, PRKAR1A, PRKDC, PRPSAP1, PSMB1, PSMB2, PSMB5, PSMC1,
PSMC2, PSMD2, PSMD3, PTGES3, PUF60, PXN, RAF1, RAN, RANBP9, RARS2, RBBP7, RBM39, RCN1, RCN2, RHOT1, RHOT2, RICTOR, RIPK4, RNF19A, RPAP1, RPL10, RPL11, RPL13, RPL17, RPL19,
RPL22, RPL23, RPL23A, RPL24, RPL27A, RPL28, RPL29, RPL31, RPL35, RPL36A, RPL37A, RPL38, RPL4, RPLP1, RPN1, RPS10, RPS11, RPS13, RPS14, RPS15, RPS16, RPS2, RPS23, RPS24, RPS26,
RPS27, RPS27L, RPS29, RPS3, RPS3A, RPS4X, RPS5, RPS6, RPS7, RPS8, RRP8, RSU1, RUVBL2, RXRG, S100A8, S100A9, SCD, SCO2, SDF4, SEC13, SEC16A, SEC61A1, SEC63, SERBP1, SERPINA4,
SF3A1, SF3B3, SFXN3, SHC1, SHMT2, SHROOM3, SIK2, SKP1, SLC12A2, SLC1A3, SLC25A1, SLC25A10, SLC25A11, SLC25A22, SLC25A3, SLC25A5, SLC25A6, SLC2A1, SLC4A1AP, SMC1A, SMC4, SMO, SMPD4, SNRNP35, SNW1,
SOX2, SP1, SPINT2, SPTLC1, SRPRB, SRRM2, SSBP1, SSR1, SSR4, STAU1, STIP1, STK4, STOML2, STUB1, SV2A, SYNE2, SYNPO2, TAP2, TCP1, TECR, TIMM50, TMEM33, TMSB4X, TNS3, TOMM22,
TRABD, TRAFD1, TRIM25, TRIM28, TUBA1C, TUBA4A, TUBAL3, TUBB2A, TUBB2B, TUBB4A, TUBB4B, TUBB6, TUFM, TWF2, TXN, UBAP2L, UGP2, UNC45A, UNC5D, UQCRC2, USP11, VIM, VKORC1, VPS26A, VRK2,
WDR6, XPO1, XPO7, XPOT, YME1L1, YTHDF2, YWHAB, YWHAG, YWHAQ, YWHAZ, YY1, ZC3HAV1, ZFP30, ZMYM3, ZNF133, ZNF146, ZNF205, ZNF565, ZNF568, ZNF579, ZNF717, ZNF746, ZNF791
